# Diseases in Twins

Organism: Homo sapiens
Source: Harmonizome dataset HuGE Navigator Gene-Phenotype Associations
Set type: phenotype
Association: gene-phenotype associations by automated GWAS curation
Measurement: genetic association by text-mining

Genes (129):
- A2M (alpha-2-macroglobulin)
- ABCA1 (ATP binding cassette subfamily A member 1)
- ABCG5 (ATP binding cassette subfamily G member 5)
- ABCG8 (ATP binding cassette subfamily G member 8)
- ACE (angiotensin I converting enzyme)
- ADH1B (alcohol dehydrogenase 1B (class I), beta polypeptide)
- ADH1C (alcohol dehydrogenase 1C (class I), gamma polypeptide)
- ADH4 (alcohol dehydrogenase 4 (class II), pi polypeptide)
- ADH5 (alcohol dehydrogenase 5 (class III), chi polypeptide)
- ADRB2 (adrenoceptor beta 2)
- ADRB3 (adrenoceptor beta 3)
- ALDH2 (aldehyde dehydrogenase 2 family member)
- ALOX5AP (arachidonate 5-lipoxygenase activating protein)
- APOA1 (apolipoprotein A1)
- APOA4 (apolipoprotein A4)
- APOA5 (apolipoprotein A5)
- APOB (apolipoprotein B)
- APOC1 (apolipoprotein C1)
- APOC2 (apolipoprotein C2)
- APOC3 (apolipoprotein C3)
- APOC4 (apolipoprotein C4)
- APOE (apolipoprotein E)
- ARHGAP10 (Rho GTPase activating protein 10)
- ARID1B (AT-rich interaction domain 1B)
- ARMS2 (age-related maculopathy susceptibility 2)
- ASIC1 (acid sensing ion channel subunit 1)
- ATXN1 (ataxin 1)
- BDNF (brain derived neurotrophic factor)
- BRAF (B-Raf proto-oncogene, serine/threonine kinase)
- C2 (complement C2)
- C3 (complement C3)
- CDH13 (cadherin 13)
- CETP (cholesteryl ester transfer protein)
- CFB (complement factor B)
- CFH (complement factor H)
- CHRFAM7A (CHRNA7 (exons 5-10) and FAM7A (exons A-E) fusion)
- CHRNA3 (cholinergic receptor nicotinic alpha 3 subunit)
- CHRNA5 (cholinergic receptor nicotinic alpha 5 subunit)
- CLU (clusterin)
- COL1A1 (collagen type I alpha 1 chain)
- COMT (catechol-O-methyltransferase)
- CRHR1 (corticotropin releasing hormone receptor 1)
- CRP (C-reactive protein)
- DDX6 (DEAD-box helicase 6)
- DHCR24 (24-dehydrocholesterol reductase)
- DHCR7 (7-dehydrocholesterol reductase)
- DISC1 (DISC1 scaffold protein)
- DNAAF4 (dynein axonemal assembly factor 4)
- DNAH5 (dynein axonemal heavy chain 5)
- DRD4 (dopamine receptor D4)
- ESR1 (estrogen receptor 1)
- FLG (filaggrin)
- FLNC (filamin C)
- GAB2 (GRB2 associated binding protein 2)
- GABRA2 (gamma-aminobutyric acid type A receptor subunit alpha2)
- GABRA3 (gamma-aminobutyric acid type A receptor subunit alpha3)
- GABRA6 (gamma-aminobutyric acid type A receptor subunit alpha6)
- GABRG2 (gamma-aminobutyric acid type A receptor subunit gamma2)
- GJB2 (gap junction protein beta 2)
- GRIK1 (glutamate ionotropic receptor kainate type subunit 1)
- GSTM1 (glutathione S-transferase mu 1)
- GSTT1 (glutathione S-transferase theta 1)
- GUCY1A2 (guanylate cyclase 1 soluble subunit alpha 2)
- HFE (homeostatic iron regulator)
- HK1 (hexokinase 1)
- HKDC1 (hexokinase domain containing 1)
- HLA-C (major histocompatibility complex, class I, C)
- HLA-DQA1 (major histocompatibility complex, class II, DQ alpha 1)
- HLA-DQB1 (major histocompatibility complex, class II, DQ beta 1)
- HLA-DRB1 (major histocompatibility complex, class II, DR beta 1)
- HMGCR (3-hydroxy-3-methylglutaryl-CoA reductase)
- HTR1A (5-hydroxytryptamine receptor 1A)
- HTR2A (5-hydroxytryptamine receptor 2A)
- IGF2 (insulin like growth factor 2)
- IL12B (interleukin 12B)
- IL16 (interleukin 16)
- IL6 (interleukin 6)
- INS (insulin)
- KL (klotho)
- LCAT (lecithin-cholesterol acyltransferase)
- LDLR (low density lipoprotein receptor)
- LEP (leptin)
- LEPR (leptin receptor)
- LIPC (lipase C, hepatic type)
- LPL (lipoprotein lipase)
- LRP1 (LDL receptor related protein 1)
- LTA4H (leukotriene A4 hydrolase)
- MAOA (monoamine oxidase A)
- MARK1 (microtubule affinity regulating kinase 1)
- MFSD6 (major facilitator superfamily domain containing 6)
- MT-ND5 (mitochondrially encoded NADH dehydrogenase 5)
- MTHFR (methylenetetrahydrofolate reductase)
- MTR (5-methyltetrahydrofolate-homocysteine methyltransferase)
- MTRR (5-methyltetrahydrofolate-homocysteine methyltransferase reductase)
- NAT1 (N-acetyltransferase 1)
- NAT2 (N-acetyltransferase 2)
- NOD2 (nucleotide binding oligomerization domain containing 2)
- NOS1 (nitric oxide synthase 1)
- NR5A1 (nuclear receptor subfamily 5 group A member 1)
- NUAK1 (NUAK family kinase 1)
- NXPH1 (neurexophilin 1)
- OASL (2'-5'-oligoadenylate synthetase like)
- PHF11 (PHD finger protein 11)
- PLXNA2 (plexin A2)
- PPM1H (protein phosphatase, Mg2+/Mn2+ dependent 1H)
- PRKG1 (protein kinase cGMP-dependent 1)
- PTPN22 (protein tyrosine phosphatase non-receptor type 22)
- ROBO1 (roundabout guidance receptor 1)
- ROBO2 (roundabout guidance receptor 2)
- S100B (S100 calcium binding protein B)
- SAMD3 (sterile alpha motif domain containing 3)
- SFTPB (surfactant protein B)
- SLC22A5 (solute carrier family 22 member 5)
- SLC6A1 (solute carrier family 6 member 1)
- SLC6A3 (solute carrier family 6 member 3)
- SLC6A4 (solute carrier family 6 member 4)
- SLC9A9 (solute carrier family 9 member A9)
- SLIT3 (slit guidance ligand 3)
- SOD2 (superoxide dismutase 2)
- TCERG1L (transcription elongation regulator 1 like)
- TNF (tumor necrosis factor)
- TOMM40 (translocase of outer mitochondrial membrane 40)
- TPH1 (tryptophan hydroxylase 1)
- TPH2 (tryptophan hydroxylase 2)
- TRAF3IP2 (TRAF3 interacting protein 2)
- TSNAX (translin associated factor X)
- UNC79 (unc-79 subunit of NALCN channel complex)
- VDR (vitamin D receptor)
- VEGFA (vascular endothelial growth factor A)
